Regulator: CDX2 (caudal type homeobox 2)
Species: Homo sapiens
Database: RegNetwork

Targets (41):
ABCB1 ACAT2 APC AXIN2 CDH17 CDK2 CDKN1A CDX2 CFTR CREBBP DSC2 ELMO3 EP300 FUT2 GSK3B GSPT1 GSTP1 GUCY2C HEPH HNF1A IGFBP3 KLF4 LCT MAPK1 MAPK14
MEP1A MUC17 MUC2 PAX6 PTGS2 REG4 SLC15A1 SLC9A2 SP1 TFF3 UBB UGT1A10 UGT1A8 UGT2B15 UGT2B17 VDR
